MP:0008101 lymph node hypoplasia
Mus musculus, Enrichr library MGI Mammalian Phenotype 2017

Set type: genes associated with a phenotype

Genes (29):
Il7r, Xrcc5, Jak3, Nckap1l, Chst3, Cd40lg, Sell, Lbr, Tnf, Itgb2, Dock2, Zeb1, Bcl3, Prkdc, Myc, Nedd9, Lcp2, Galnt1, Cd3g, Il34, Tnfsf13b, Sgpl1, Il15ra, Nfatc3, Flt3l,
Slc35c1, Foxn1, Ccrl2, Il7
